GO term: smoothened binding
Species: Macaca mulatta
Database: Gene Ontology annotations
Description: Binding to a smoothened (smo) protein, which interacts with patched to transmit hedgehog signals.
Identifier: GO:0005119
Synonyms: smo binding
Parent terms: is a G protein-coupled receptor binding
Aspect: molecular function
Evidence codes: IBA biological aspect of ancestor; IEA electronic annotation

Genes annotated directly (2):
- TMED2 (transmembrane p24 trafficking protein 2): enables, IEA
- PTCH1 (patched 1): enables, IBA; IEA
